Organism: Escherichia coli K-12 MG1655
Source: iModulonDB, dataset precise1k
Method: independent component analysis of an RNA expression compendium
Expression variance explained: 0.11%

Member genes:
- yoaI (b1788): protein YoaI

iModulon: yoaI iModulon
Function: Unknown
Category: Uncharacterized
